Trna-guanine transglycosylase complex (TGTC)
Drosophila melanogaster, FlyBase gene groups

Identifier: FBgg0002008

Members (2):
- Tgt (tRNA-guanine transglycosylase)
- CG3434 (uncharacterized protein)
